regulation of rac protein signal transduction
Homo sapiens, Harmonizome dataset GO Biological Process Annotations

Any process that modulates the frequency, rate or extent of Rac protein signal transduction. (Gene Ontology, GO_0035020)

Link: http://amigo.geneontology.org/amigo/term/GO:0035020
Set type: biological process
Association: gene-biological process associations from curated gene annotations
Measurement: association by literature curation

Genes (13):
- ARF6 (ARF GTPase 6)
- NRAS (NRAS proto-oncogene, GTPase)
- RASGRF1 (Ras protein specific guanine nucleotide releasing factor 1)
- NF1 (neurofibromin 1)
- HRAS (HRas proto-oncogene, GTPase)
- ARHGAP24 (Rho GTPase activating protein 24)
- ALS2 (alsin Rho guanine nucleotide exchange factor ALS2)
- ARAP3 (ArfGAP with RhoGAP domain, ankyrin repeat and PH domain 3)
- OGT (O-linked N-acetylglucosamine (GlcNAc) transferase)
- KRAS (KRas proto-oncogene, GTPase)
- STMN3 (stathmin 3)
- CAMK2D (calcium/calmodulin dependent protein kinase II delta)
- SSX2IP (SSX family member 2 interacting protein)
